fatty acid biosynthetic process
Macaca mulatta, Gene Ontology annotations

The chemical reactions and pathways resulting in the formation of a fatty acid, any of the aliphatic monocarboxylic acids that can be liberated by hydrolysis from naturally occurring fats and oils. Fatty acids are predominantly straight-chain acids of 4 to 24 carbon atoms, which may be saturated or unsaturated; branched fatty acids and hydroxy fatty acids also occur, and very long chain acids of over 30 carbons are found in waxes.

Identifier: GO:0006633
Synonyms: fatty acid anabolism; fatty acid biosynthesis; fatty acid formation; fatty acid synthesis
Parent terms: is a fatty acid metabolic process; is a lipid biosynthetic process; is a monocarboxylic acid biosynthetic process
Child terms with annotated genes: unsaturated fatty acid biosynthetic process (30); fatty acid elongation (15); long-chain fatty acid biosynthetic process (14); very long-chain fatty acid biosynthetic process (14); short-chain fatty acid biosynthetic process (1); medium-chain fatty acid biosynthetic process (6); monounsaturated fatty acid biosynthetic process (1)
Aspect: biological process
Evidence codes: IBA biological aspect of ancestor; IEA electronic annotation

Genes annotated directly: involved in, IEA (28):
EHHADH, ELOVL7, FADS2, ELOVL2, MLYCD, MED8, NDUFAB1, HACD2, PLA2G1B, SCD, HACD4, ELOVL5, FADS1, SCP2, HACD3, ELOVL6, HACD1, ABCD2, HSD17B4, ELOVL1, ACSL4, ABCD1, OSGIN1, ABCD3, ACOT8,
ELOVL4, SCD5, TMEM135

Genes annotated directly: involved in, IEA; IBA (7):
ACACA, ACACB, ACLY, ACSF3, FASN, LIPC, LPL

Genes annotated directly: involved in, IBA (11):
PNLIPRP3, LOC696244, ACSM3, LIPG, ACSM5, ACSM1, ACSM4, PNLIP, PNLIPRP1, RPP14, PNLIPRP2

Genes annotated directly: involved in, IBA; IEA (4):
CBR4, HSD17B8, MCAT, OXSM

Further genes annotated to more specific terms (38):
- HSD17B12 (hydroxysteroid 17-beta dehydrogenase 12)
- ACSBG1 (acyl-CoA synthetase bubblegum family member 1)
- CTHRC1 (collagen triple helix repeat containing 1)
- ACSBG2 (acyl-CoA synthetase bubblegum family member 2)
- PTGS2 (prostaglandin-endoperoxide synthase 2)
- ALOXE3 (arachidonate lipoxygenase 3)
- ABHD3 (abhydrolase domain containing 3, phospholipase)
- TECR (trans-2,3-enoyl-CoA reductase)
- LOC717517 (group 10 secretory phospholipase A2)
- LTC4S (leukotriene C4 synthase)
- ALOX12 (arachidonate 12-lipoxygenase, 12S type)
- PTGIS (prostaglandin I2 synthase)
- GSTM4 (glutathione S-transferase mu 4)
- PTGES (prostaglandin E synthase)
- TBXAS1 (thromboxane A synthase 1)
- DAGLB (diacylglycerol lipase beta)
- PNPLA8 (patatin like phospholipase domain containing 8)
- A0A1D5QRA2
- PTGES3 (prostaglandin E synthase 3)
- ABHD2 (abhydrolase domain containing 2, acylglycerol lipase)
- GSTM2 (glutathione S-transferase mu 2)
- ACOT7 (acyl-CoA thioesterase 7)
- PRXL2B (peroxiredoxin like 2B)
- PTGS1 (prostaglandin-endoperoxide synthase 1)
- ALOX15 (arachidonate 15-lipoxygenase)
- ALOX12B (arachidonate 12-lipoxygenase, 12R type)
- PLA2G4A (phospholipase A2 group IVA)
- GSTP1 (glutathione S-transferase pi 1)
- TECRL (trans-2,3-enoyl-CoA reductase like)
- FADS3 (fatty acid desaturase 3)
- CD74 (CD74 molecule)
- ASAH2 (N-acylsphingosine amidohydrolase 2)
- LOC697753
- ABHD1 (abhydrolase domain containing 1)
- ALOX5 (arachidonate 5-lipoxygenase)
- PTGES2 (prostaglandin E synthase 2)
- PTGDS (prostaglandin D2 synthase)
- ELOVL3 (ELOVL fatty acid elongase 3)
